Response to Magnesium Ion (GO:0032026)
Homo sapiens, Enrichr library GO Biological Process 2026

Set type: genes annotated to a Gene Ontology biological process
Resource: http://www.geneontology.org/

Genes (9):
SLFN14, KCNA1, RYR3, FBP1, SLC41A1, SNCA, ANK3, THBS1, D2HGDH
